microRNA set: Syp
Species: Mus musculus
Database: miEAA, miRTarBase mature

microRNAs (12):
mmu-miR-451a mmu-miR-223-3p mmu-miR-344e-3p mmu-miR-324-3p mmu-miR-374b-5p mmu-miR-190a-5p mmu-miR-743a-3p mmu-miR-369-3p mmu-miR-743b-3p mmu-miR-344d-3p mmu-miR-410-3p mmu-miR-24-3p
